Ankle Brachial Index
Homo sapiens, Enrichr library PhenGenI Association 2021

Set type: genes mapped to variants associated with a trait
Resource: https://www.ncbi.nlm.nih.gov/gap/phegeni

Genes (234):
RNA5SP486, EEF1A1P21, DNAJC15, NDUFAF2, NALF1, LINC01254, BASP1-AS1, SASH1, ERICH1, BMS1P21, MIR5572, PLPPR1, LDHAL6B, C16orf95, ZBTB40, KRT8P18, RPL30P14, DPPA2P3, GFUS, GLULP6, IFT43, ANKMY2, ZWINT, CADM2, THAP12P8,
ZNF776, SCUBE1, MMP16, JAKMIP3, MIR3667HG, VPS13C, KAZN, NPM1P48, HNRNPA1P47, RPS17P8, PLCB1, MESTP3, LSM6P1, LINC00971, VN1R83P, RPS27AP11, RPL30P8, MGC16142, LOC102724149, BRINP3, TENT5A, WWOX, NANOGNBP1, IL12A-AS1, MBL1P,
RPL17P25, MSC, MFAP3L, LAMA4, NOTCH4, LINC01249, SERTM1, GPATCH2L, RNA5SP450, DNAH5, VN1R82P, CD82, CD109, AGAP1, EXOC6B, CCDC34, S100A11P4, NPC1, HDDC2, SPR, NPAS2, RPL29P14, RBM48P1, FAT3, ADAMTS1,
LOC101929447, RPL35P3, PALM2AKAP2, AHCYP5, XKR4, ATP6V1E2, PRDM1, LOC101929475, RPL35P8, SEC24D, YWHAZP2, TDRP, RYR3, LINC00841, DPY19L2, FLJ31662, EVX1, PHTF2, GTSCR1, MPPED1, SLC15A4, MIR4801, FCRL5, CLEC11A, DGKH,
CXCL12, TMEM247, RPL39P30, RPS11P2, LMO1, FAM81A, PPIAP24, RNA5SP299, ESRRB, RPS26P28, SLC39A11, PTGES3P3, HMGB3P6, EMSY, ITPR1, EMX1, RPL7AP57, LINC00494, PLD1, ABCC4, CDK14, LOC101927598, RPL5P6, SFRP4, TRAPPC2P2,
HSPA8P8, LOC101805491, NME8, RBM48, SPAG16, ALX4, VAV2, LRRC32, DEFB132, RNA5SP180, BBOX1, DCDC2C, CRACR2A, CYCSP52, PER3P1, CBLN2, SORCS3, ARHGEF10, ARPP21, SMARCE1P1, PRIM2, HELQ, PBX1, CHST11, ZNF680,
EPS15P1, HFM1, PREX2, SH3BP4, LINC00709, KCNS3, ARHGEF37, RPS27P24, KLHL1, LOC101928682, KL, CAMK1D, ZNF264, PRMT8, RWDD3, GPR32P1, ASS1P14, CYCSP3, HSPE1P1, LINC00276, AURKC, HEY2, LINC01063, ABHD17C, FBXO31,
MSGN1, ST3GAL1, SRSF1P1, RPL7P20, KCNQ5, MIR3612, REL-DT, STK33, JPH3, ERCC8, MTND2P7, MIR3924, CYYR1, NRP1, TSBP1, BPTF, ZNF586, TRIM36, DST, VWA8, ADRA1A, ETV7, NCAM1, MRPL42P4, WDR11-DT,
SYT10, MIR569, MIR1255B1, MIR4418, RPS11P1, RNA5SP102, TMTC1, RAPGEF5, RPLP0P9, CDKN2B-AS1, SARDH, EPAS1, PCGF6, H2ACP1, TMEFF2, JUN-DT, ATG3P1, RPL10AP3, ALKBH8, LRIG3, FBXO45, OPA1-AS1, HOTTIP, LINC01561, FAT1P1,
KDM4B, RPL36AP51, SNTB1, DYTN, RPL21P103, TMEM248P1, LOC101927686, FNBP1L, MAGI2
